Organism: Drosophila melanogaster
Source: Alliance of Genome Resources disease annotations
Evidence codes: IEA electronic annotation

Associated genes (1):
- Mrm2 (Mitochondrial rRNA methyltransferase 2): implicated, CEC (P{GD7303}unspecified) PMID:35177605 | implicated via orthology, IEA based on MRM2 (Hsa)

Disease: mitochondrial DNA depletion syndrome 17
A mitochondrial DNA depletion syndrome characterized by childhood onset of encephalopathy, stroke-like episodes, lactic acidosis, hypocitrullinemia, and multiple mitochondrial oxidative phosphorylation deficiencies that has material basis in homozygous mutation in the MRM2 gene on chromosome 7p22.3. Phenotype is similar to MELAS syndrome.
Identifier: DOID:0070448
Synonyms: MRM2-related condition; MTDPS17
Parent terms: is a autosomal recessive disease; is a mitochondrial DNA depletion syndrome
